# Pias1 (protein inhibitor of activated STAT 1)

Organism: Mus musculus
Source: RegNetwork

Targets (28):
Gli2, Hnrnpa1, Lamtor3, Lgals3, Max, Myc, Ncoa3, Plagl2, Ranbp2, Rnf19a, Sae1, Sap18, Setdb1, Stat1, Stat2, Stat3, Stat4, Stat5a, Stat5b, Stat6, Sufu, Sumo1, Sumo2, Tbp, Tfeb,
Trim32, Trp53, Zfp219
